Organism: Homo sapiens
Source: Enrichr library DisGeNET
Set type: genes associated with a disease
Resource: https://www.disgenet.org

Genes (131):
- CCL7 (C-C motif chemokine ligand 7)
- CXCL9 (C-X-C motif chemokine ligand 9)
- CXCL8 (C-X-C motif chemokine ligand 8)
- POLR2G (RNA polymerase II subunit G)
- ATM (ATM serine/threonine kinase)
- CD44 (CD44 molecule (IN blood group))
- BRAF (B-Raf proto-oncogene, serine/threonine kinase)
- ANO1 (anoctamin 1)
- PDX1 (pancreatic and duodenal homeobox 1)
- CDH1 (cadherin 1)
- SMAD4 (SMAD family member 4)
- PTGS2 (prostaglandin-endoperoxide synthase 2)
- TGFB1 (transforming growth factor beta 1)
- TERF2 (telomeric repeat binding factor 2)
- IL18 (interleukin 18)
- TRIM33 (tripartite motif containing 33)
- IGF2 (insulin like growth factor 2)
- CIB1 (calcium and integrin binding 1)
- SFRP2 (secreted frizzled related protein 2)
- GSTT1 (glutathione S-transferase theta 1)
- TP53 (tumor protein p53)
- SEPTIN9
- CSF1 (colony stimulating factor 1)
- ALX4 (ALX homeobox 4)
- CTNNB1 (catenin beta 1)
- EPHX1 (epoxide hydrolase 1)
- GSTM1 (glutathione S-transferase mu 1)
- MDK (midkine)
- CD82 (CD82 molecule)
- TIMP1 (TIMP metallopeptidase inhibitor 1)
- XRCC6 (X-ray repair cross complementing 6)
- CDKN1A (cyclin dependent kinase inhibitor 1A)
- ODC1 (ornithine decarboxylase 1)
- TFF2 (trefoil factor 2)
- IL6 (interleukin 6)
- KHDRBS1 (KH RNA binding domain containing, signal transduction associated 1)
- IL1A (interleukin 1 alpha)
- LOX (lysyl oxidase)
- TFPI (tissue factor pathway inhibitor)
- EPB41L3 (erythrocyte membrane protein band 4.1 like 3)
- CYP1A1 (cytochrome P450 family 1 subfamily A member 1)
- MAL (mal, T cell differentiation protein (MAL blood group))
- EGR1 (early growth response 1)
- TFPI2 (tissue factor pathway inhibitor 2)
- ICAM1 (intercellular adhesion molecule 1)
- MUC13 (mucin 13, cell surface associated)
- CDX1 (caudal type homeobox 1)
- ESR1 (estrogen receptor 1)
- TERT (telomerase reverse transcriptase)
- HSPA4 (heat shock protein family A (Hsp70) member 4)
- SLIT2 (slit guidance ligand 2)
- AICDA (activation induced cytidine deaminase)
- GKN1 (gastrokine 1)
- VEGFA (vascular endothelial growth factor A)
- CCND1 (cyclin D1)
- NR0B2 (nuclear receptor subfamily 0 group B member 2)
- CDKN1B (cyclin dependent kinase inhibitor 1B)
- IL1RN (interleukin 1 receptor antagonist)
- BCL10 (BCL10 immune signaling adaptor)
- EGFR (epidermal growth factor receptor)
- VDR (vitamin D receptor)
- PSCA (prostate stem cell antigen)
- LMX1A (LIM homeobox transcription factor 1 alpha)
- TNF (tumor necrosis factor)
- DAPK1 (death associated protein kinase 1)
- HPN (hepsin)
- LEPQTL1 (Leptin, serum levels of)
- BHLHE41 (basic helix-loop-helix family member e41)
- KCNH2 (potassium voltage-gated channel subfamily H member 2)
- MYCN (MYCN proto-oncogene, bHLH transcription factor)
- RPL14 (ribosomal protein L14)
- CSF3 (colony stimulating factor 3)
- HIC1 (HIC ZBTB transcriptional repressor 1)
- GSTP1 (glutathione S-transferase pi 1)
- CXCL12 (C-X-C motif chemokine ligand 12)
- MMP7 (matrix metallopeptidase 7)
- CIAPIN1 (cytokine induced apoptosis inhibitor 1)
- MIR711 (microRNA 711)
- IL31RA (interleukin 31 receptor A)
- SND1 (staphylococcal nuclease and tudor domain containing 1)
- PLCE1 (phospholipase C epsilon 1)
- BRCA1 (BRCA1 DNA repair associated)
- KCNA3 (potassium voltage-gated channel subfamily A member 3)
- TNFRSF10C (TNF receptor superfamily member 10c)
- FOXP3 (forkhead box P3)
- FOXM1 (forkhead box M1)
- MRC1 (mannose receptor C-type 1)
- SLC12A9 (solute carrier family 12 member 9)
- GJA1 (gap junction protein alpha 1)
- IL1B (interleukin 1 beta)
- PARP1 (poly(ADP-ribose) polymerase 1)
- MMP14 (matrix metallopeptidase 14)
- MT-CO2 (mitochondrially encoded cytochrome c oxidase II)
- TLR4 (toll like receptor 4)
- STMN1 (stathmin 1)
- CEACAM5 (CEA cell adhesion molecule 5)
- PCDH10 (protocadherin 10)
- NFKB1 (nuclear factor kappa B subunit 1)
- EPCAM (epithelial cell adhesion molecule)
- TINF2 (TERF1 interacting nuclear factor 2)
- CDKN2A (cyclin dependent kinase inhibitor 2A)
- MMP11 (matrix metallopeptidase 11)
- S100A8 (S100 calcium binding protein A8)
- BMI1 (BMI1 proto-oncogene, polycomb ring finger)
- ABO (ABO, alpha 1-3-N-acetylgalactosaminyltransferase and alpha 1-3-galactosyltransferase)
- TBPL1 (TATA-box binding protein like 1)
- MVD (mevalonate diphosphate decarboxylase)
- TNFAIP6 (TNF alpha induced protein 6)
- GLI1 (GLI family zinc finger 1)
- KRAS (KRas proto-oncogene, GTPase)
- BCL2L1 (BCL2 like 1)
- DEFB1 (defensin beta 1)
- CHEK2 (checkpoint kinase 2)
- VIM (vimentin)
- BCL2 (BCL2 apoptosis regulator)
- BAX (BCL2 associated X, apoptosis regulator)
- MMP9 (matrix metallopeptidase 9)
- ITGA4 (integrin subunit alpha 4)
- POLB (DNA polymerase beta)
- FHIT (fragile histidine triad diadenosine triphosphatase)
- DENND2D (DENN domain containing 2D)
- FOSL1 (FOS like 1, AP-1 transcription factor subunit)
- COPS5 (COP9 signalosome subunit 5)
- GPC3 (glypican 3)
- PECAM1 (platelet and endothelial cell adhesion molecule 1)
- PTEN (phosphatase and tensin homolog)
- REG4 (regenerating family member 4)
- PPIG (peptidylprolyl isomerase G)
- KDM6B (lysine demethylase 6B)
- MLH1 (mutL homolog 1)
- IL3 (interleukin 3)

Set: precancerous lesions
